Phenotype: abnormal pro-B cell differentiation
Species: Mus musculus
Database: Mouse Genome Informatics, Mammalian Phenotype annotations of single-gene genotypes
Description: atypical production of or inability to produce the progenitor cells of the B cell lineage, with some lineage specific activity such as early stages of recombination of B cell receptor genes, but are not yet fully committed to the B cell lineage until the expression of PAX5 occurs
Identifier: MP:0008233
Parent terms: is a abnormal pro-B cell morphology

Genes whose perturbation gives this phenotype (3):
- Cd79b (CD79B antigen): Cd79b<tm1Mnz>/Cd79b<tm1Mnz> PMID:12165571
- Tnfrsf11b (tumor necrosis factor receptor superfamily, member 11b (osteoprotegerin)): Tnfrsf11b<tm1Eac>/Tnfrsf11b<tm1Eac> PMID:11160187
- Tnfsf11 (tumor necrosis factor (ligand) superfamily, member 11): Tnfsf11<tm1Pngr>/Tnfsf11<tm1Pngr> PMID:9950424
